# GO0000083 regulation of transcription involved in g1 s phase of mitotic cell cycle

Organism: Mus musculus
Source: miEAA, miRWalk GO mature

microRNAs (11):
- mmu-let-7b-5p
- mmu-miR-17-5p
- mmu-miR-181a-5p
- mmu-miR-136-5p
- mmu-miR-190a-5p
- mmu-miR-26a-5p
- mmu-miR-30e-5p
- mmu-miR-541-5p
- mmu-miR-122-5p
- mmu-miR-301b-3p
- mmu-miR-149-5p
